Transcription factor: KLF12 (KLF transcription factor 12)
Species: Homo sapiens
Database: ChEA3 tissue library, endocrine glands
Content: genes co-expressed with the factor in samples of this tissue

Co-expressed genes (300):
JARID2, NCOA3, HPS5, ANKRD50, KLF7, GULP1, BACH1, OTULIN, HTN3, STK17B, AL109923.1, LVRN, CTAG2, ZFC3H1, CLDN14, CSN3, ZBTB43, RPL18AP3, RESF1, COL12A1, MYEOV, RP11-290L1.4, CASP4, FNIP1, ADAMTS6,
VWC2L, CSN1S1, TNRC18P1, MAGEB2, IL13RA2, COLEC10, GDF11, AC093616.4, SPANXC, CTD-2083E4.5, SPANXD, STATH, RP11-397P13.7, MAGEB1, RNF103-CHMP3, RP5-1049G16.4, UNC5D, DCP2, GPATCH2L, MMP13, TUT7, SGCZ, SPANXB1, H3C12, LHX1,
SPANXA1, SPANXA2, HAUS6P2, MMP3, MMP1, PPP2R3A, REST, SLC6A15, RAB3B, FOXL1, OR4Q1P, RMND5A, NAA11, CPA4, RPL7P18, ARL14EPL, AC171558.3, RP11-170N16.2, XAGE1B, NF1P6, CTD-2010I16.1, CEP295NL, MID1, RP11-193H5.2, RP11-697E23.1,
CACUL1, CCDC144NL, AL590235.1, OSBPL8, CYP4A22, AC068491.3, AC005336.4, DDX43P1, AC171558.2, RPS3P2, NAP1L4P1, SLC16A7, NLRP10, UGT1A10, DKK3, RP11-78F17.3, RPS20P15, OR51B2, CENPIP1, RP11-397P13.6, OR11J2P, ATG12, RP11-551G24.2, GNPDA1, ASXL1,
RP11-294C11.8, RP11-294C11.7, RP11-294C11.1, PLPP4, PHF2P2, CDH13, TRIO, PSG11, TARDBPP1, DKK1, SPATA31C2, MYSM1, RP11-345K9.3, OR51K1P, RTTN, OR4F14P, VGLL3, CTB-75G16.1, TMED7-TICAM2, RP11-95M15.2, SUMO4, CEACAMP10, POTEM, RASSF8, AC092881.1,
AC133644.3, RHOBTB3, BMS1P22, CTD-2287O16.3, RND3, CYP4F11, LPXN, SLC17A9, LONRF2P1, COL7A1, OR51A10P, LA16C-60H5.7, QKI, RBM44, DYRK2, CAMK4, OR11H3P, PHIP, EPG5, CLEC2B, RP11-460B17.1, OR51J1, OR4F13P, GRAMD4P3, SLFNL1,
SRP72P2, SLC25A53, TSC22D2, RNF169, ZBED6, OR11J5P, TEX13B, SLC1A3, CNTF, RP11-496I2.5, OR4H6P, OR51I1, SNX19P2, RICTOR, CXADRP3, ANKRD13C, ALX1, TFF2, RNASEH1P1, IGHV1OR15-6, ZNF207, H4C13, SLC5A12, CDCP1, RP3-509L4.3,
OR52D1, NUDCD1, C11orf87, ITCH, KLF7P1, RP11-294C11.3, MCTP1, MAGEC3, GOLGA2P11, RP4-635A23.3, FOXC2, WSCD1, SMG1P2, TP53TG5, TSPYL6, KRT34, BRIX1, OSER1, GJC1, ANKRD30A, GTF2IP3, H1-6, ZNF281, OR4F15, AFF3,
KRT18P60, BBS10, TMPRSS11F, PATE2, RP11-341G5.2, AMTN, NIPBL, RP11-566K19.8, SERTAD2, ANKRD20A7P, CEBPB, CTD-2583A14.11, OR51B4, CBLIF, FKBP15, CEP57, SPATA31E3P, BRWD3, SOX5P1, KNTC1, RP11-820K3.4, NBPF19, SNX30, ANKRD33, CCT5P1,
CH17-260O16.1, LINC00431, RPL4P2, AP000350.6, HNRNPA1P71, HMGA1P1, SLC4A7, USP53, LRRC37B, PALM2AKAP2, ZNF451, TATDN1P1, AC004945.1, RPSAP52, HSP90B3P, KRT79, CDC42P5, EYS, ST13P12, RNF24, OTUD3, NIPAL4, SEMA5A, RP11-59K5.1, SP1,
SERPINB7, PTCD3, EIF3FP1, USP24P1, XAGE1A, PSG6, FSTL1, CEP85L, PTGES3P5, ZNF335, FEM1C, LEPR, PDE7B, GFPT2, HTN1, IRS2, HIVEP1, PMPCAP1, RP11-2H8.4, ANKRD28, RSBN1, RP11-100E13.3, ANKRD30BP1, WTAPP1, CREBRF,
MIB1, RPL7P20, AC091813.2, RP11-299H22.4, AC073109.2, POFUT4, IQCJ-SCHIP1, RIC1, RPS19P6, PI3, RP11-456J20.1, AC139712.2, ABTB2, BNIP2, RP11-618P13.1, IGF2BP2, MAFG, NRIP1, RFPL4A, STARD9, SNAPC1, TPH2, ERGIC2, HNRNPA1P49, CBX5P1
